Compound: SB-639
Species: Homo sapiens
Database: Probes & Drugs

Targets (10):
- HDAC1 (histone deacetylase 1): biochemical pActivity 7.37
- HDAC11 (histone deacetylase 11): biochemical pActivity 7.89
- HDAC8 (histone deacetylase 8): biochemical pActivity 7.06
- HDAC4 (histone deacetylase 4): biochemical pActivity 8.04
- HDAC3 (histone deacetylase 3): biochemical pActivity 7.91
- HDAC5 (histone deacetylase 5): biochemical pActivity 7.76
- HDAC10 (histone deacetylase 10): biochemical pActivity 7.72
- HDAC9 (histone deacetylase 9): biochemical pActivity 7.72
- HDAC2 (histone deacetylase 2): biochemical pActivity 7.44
- HDAC6 (histone deacetylase 6): biochemical pActivity 7.7
